Gene set: KASUMI6
Species: Homo sapiens
Database: Harmonizome dataset CCLE Cell Line Gene Expression Profiles
Description: disease: acute myeloid leukemia, subtype M2 (Cell Line Ontology, CLO_0007072)
Set type: cell line
Association: gene-cell line associations by differential expression of gene across cell lines
Measurement: gene expression by microarray

High expression (595):
C9orf43 TMEM217 EPCIP-AS1 STAB1 COL24A1 NKX2-3 SELP GHRL CAT HESX1 DCTN4 TTLL1 NCF4 ZBED4 SYNGR1 ERLIN1 CD96 ZNF33A ZFP36L2 LAMP1 HEXA DPEP2 VPS8 PCYOX1L WDR37
CTSW ANKRD28 RAB37 TEX30 ATP8B4 CSN1S1 DPPA4 PMCHL1 GAPT PPM1F BIVM SPINK2 MSI2 NHLRC3 SVOPL SPART-AS1 FAM30A PROK2 UPF2 QTGAL ARGLU1 DNAJC3-DT N4BP2L1 KCNIP2 FLT3
CD101 PRDM16 FAM81B PECAM1 CPA3 SMC4 BCR CABIN1 EXOC6 PCP2 RSRP1 LRTM3 UBA7 AP3M1 TUBGCP6 CCNA1 LOC100507520 ADGRG3 SAGE1 ADAMDEC1 PAN3-AS1 EMID1 MACROH2A1 SLC25A30 ADGRG5
TPP1 KIAA0087 LOC153684 HIF1AN NOD1 COMMD6 MALRD1 MAN2B1 GOLGA8A CELF2 EIF4E3 ICAM3 APOL4 LOC100130992 LOC283887 GMFG IL18BP TMEM94 CCDC7 ZKSCAN4 FAN1 TRPC2 ADRB1 RASA3 PCID2
OSM LINC00528 GFI1 TTTY10 TAOK3 IL3RA MANBA LPAR4 DDO IGSF10 RHEX SUSD1 ZNF69 UPF3A CARF MFSD1 CELF6 ANXA2R TNFSF13B LOC401320 C8orf44 ZNF224 TESPA1 C3orf80 HDHD2
TMEM106A GUCY1A1 TMC8 PPIP5K2 MTMR3 LRP5L SIGLEC5 DCUN1D2 SHANK3 LCT MYOZ3 HRH4 TFEC HCST SEC31B HPGDS ZNF564 RGS9BP ERVFRD-1 CLEC5A TEX22 CCNY GCAT PHF7 ZNF461
VPS26C SMIM24 SEC16B JARID2 CST7 C3orf62 POGLUT2 LRRC63 GCSAML LTC4S FRAT1 ZBTB16 LRMDA CD244 ARHGAP25 CRYBB1 ZNF439 EIF3L LYRM1 ZNF230 CRMA ZNF852 ZBED3 LARP4B FBXW9
HOXB-AS3 SUPT20H CD300LF HEATR5B RNF166 PGS1 IGFLR1 CYSLTR2 SNX20 AMY2B PPP4R3B SLC15A2 MKNK1 ANPEP SLC19A1 ARL11 MYCBP2 CDC16 FCN1 RPAP2 SEC23IP ORAI1 CUTC STN1 OBI1
IRGM PLB1 CSF1R ARHGAP9 ARID1B SETDB2 SUCNR1 TSGA10 FLJ32255 SNX32 NT5C2 IFTAP SLC25A28 ARHGAP15 ZMYM6 HYMAI CPAP FUT7 CD33 RPS24 KLRG1 ARMH3 DGLUCY CARD9 CFD
C22orf39 LOC284865 CLEC11A FES ITGB2 C11orf21 AZU1 OLIG1 TRAV22 SLC9D1 VPS36 GNA15 DNAJC4 RCBTB1 LOC155060 HOPX HAVCR2 PPP6R1 CEP19 SH3BGRL PIWIL4 PARVG C16orf82 WDR86 ASIC5
HOXA6 S100Z CXCR2 CTSG NOL8 ZBTB44 EIF4EBP2 TRAPPC10 NOL12 PDCD11 LINC00427 CEACAM4 PAK2 MAN2A2 CPVL TSC22D1-AS1 SIRPB2 HYAL3 SAP18 CEBPA ARHGAP22 SRBD1 ZNF549 TYROBP GATD3
GRIK5 FRAT2 VAMP8 LILRB2 RBM5 KDM5D SLC25A20 MEX3B TNN CMTM2 CARS2 MLC1 ZNF44 C2orf80 LOC100506844 CLEC14A N4BP2L2 NUCB2 CTSA NLRC3 SLITRK5 SHQ1 LRRC27 ATG16L2 SUN2
P2RY8 TMEM50B RBM26 SEC24B-AS1 MED12L STX16 ANKRD27 LAPTM5 CYYR1 SPN NFE2 LOC643072 ZMYM4 GSG1 ZNF763 AIF1 PLCB2 CENPC EIF4ENIF1 ADORA3 MYO1G ZNF248 LOC81691 DCUN1D3 USP44
BRD1 PRAM1 INKA1 CDADC1 MIEF1 NR5A2 SLITRK4 TIPE2 GPR85 SPAG6 ELANE GIT2 ABHD14B TRIP12 TM9SF2 CCR6 PAN3 SAMSN1 TTC3 SPATA9 LOC100507468 CSF3R CPXM1 GDI2 MORC3
ZNF766 TM7SF3 EPC1 RUNX1 MYO15B ATF7IP2 PCF11 EWSR1 SLA2 HP USP15 IQCN KLHDC1 CLEC12A N4BP2L2-IT2 TFDP1 TRBV7-8 TUG1 C2orf68 SNAI3 ABCA2 SELL RNASE3 RNF130 RNF144A
OPRL1 LRRC70 CFAP119 FAM13A-AS1 SPG11 GGTA1P FAM219B ANP32A-IT1 ASXL2 FBXW4P1 ENGASE POLR1A SPNS3 GBGT1 LOC646214 IL2RA CUL4A VPS13A HSH2D LOC100131564 HHEX UCN BTAF1 LOC730236 DEPDC5
GGT5 TSPAN32 SERP1 IMPDH2 TPT1-AS1 CYTL1 KCNAB2 TTC28-AS1 RNASE2CP SPTA1 RIN3 USP9Y ZNF257 LOC100130872 ANKRD10 WAPL EPCIP LMO2 ZNF155 ZSCAN9 ZDHHC23 UBQLNL SPIN4 GIGYF2 TOP3B
GVINP1 RPL3 MAN1A1 THAP2 RGL4 SFXN4 RNASE2 ZFY-AS1 CASS4 UBE2L3 SLC9B2 C1orf162 ARMH1 LRCH4 CCL23 FAM124B ZFC3H1 IGF2BP2-AS1 HACD4 MPHOSPH8 TTTY14 LPCAT2 LOC100506469 CISH LTB4R2
RHOG AK2 TMEM198B HDAC6 AP5B1 RGS18 PRKACB MAPKAPK3 CAPN14 TBXAS1 INTS6-AS1 FRY-AS1 ZNF654 NOXRED1 CES3 FCER1A ARL8B SLF2 PRR14L MIR646HG TBC1D22B SIPA1 MCEMP1 DPP7 LPAR6
HTR1F S1PR4 PIM1 FGF10 LRG1 LOC644794 ATP6V0A2 PSG11 PPP1R3E ZNF117 TALDO1 ZNF529 HLA-DMA EPM2AIP1 RNASEH2B PSMA3-AS1 PLD1 GXYLT2 DLGAP3 CSF2RB MCM5 TGDS ADPGK ITGA2B LYRM7
ZNF93 STARD8 CYTH4 DENND6B FBH1 TFR2 TARBP1 UTY ZNF385C TRAV13-1 ZNF438 PATZ1 ZDHHC8 STK10 HEMGN LRRC34 CLEC12B KDM5B SUGT1P3 MED12 NCOA4 LINC01565 WBP1L MTIF3 DCLRE1C
PIEZO1 FLI1 C3AR1 CNPY3 IGLL1 IRAK3 CYSLTR1 ZNF708 MPO SPAG11B MYLK4 B3GNT8 PRTN3 RUNX1-IT1 CAPG VN1R1 ADAM28 GPR174 CFP ABRAXAS2 DNMT3B CXorf38 POLG2 P2RY14 CALHM6
SNU13 CEBPE ZNF169 OSCAR DDX50 APEX1 HELZ SIGLEC6 PPP1R27 AR CCDC171 STK26 MFNG APBB1IP POLE LOC100507140 GGA3 QARS ZMIZ1 NEK6 CARD8 CD2 TFRC PROSER1 FFAR4
SHOC2 ERG DMXL2 MBP CCDC136 AGAP2 ALS2 BPI DNAAF3 SLC22A15 TMEM91 APOBR CMAHP PKD2L2 TMEM163 BEND4 ARRB1 ATG4C NECAP2 RAC2

Low expression (284):
MTA3, SLC4A7, MSANTD2, SLC41A1, PTS, SUN1, MRPL14, DDX47, GNA11, BMPR2, UPK3A, IGF2R, ZNF562, SNTB2, TUBA3C, ALG14, C17orf58, NDUFA9, MEAK7, PBK, PSMB6, BAG3, MAPK7, MRPL51, STK24,
STRAP, RILPL1, SFMBT1, SNX25, PFKM, GARRE1, LOC90784, DUSP16, RETSAT, STX1A, TULP4, ERGIC2, KLHL27, TULP3, EZR, ADAM9, SLC11A2, FSCB, C1orf198, REEP5, MBTPS2, EMC6, LOC401052, SLC2A8, ATG9A,
BPESC1, ARHGAP5, ANXA5, FBXO21, SPA17, SRD5A1, IL6ST, PCDHB12, CHPF, TEX41, DMWD, HNRNPLL, CD320, SGPP1, SENP3, SPRED1, EN1, PLEKHS1, TUBB2A, TCF7L2, IGSF1, LRP6, NCKAP1, IGSF11-AS1, ID3,
EFCAB11, PI4K2A, TPI1, FAM50A, PECR, UCA1, CLCC1, PHLPP2, DUSP12, TVP23A, BMPR1A, MYO1C, SEPTIN8, LAMC1, CTNNAL1, EIF5A, ZNF232, PLXNA1, IGHV2-5, FZD4, MRPS35, RWDD2A, UBQLN1, HABP4, ACBD3,
SMYD4, TXNDC17, MEOX2, FNBP1L, RAPGEF4, TMEM11, FLOT1, RND2, RAD23B, AXDND1, RBFOX2, CDK20, YARS2, NECAP1, TOB1, LOC100506368, BBS7, NEDD4L, EXTL1, SH3BP5, AACS, EMC9, DAG1, DENND2B, CAMK2D,
DIPK1A, ITPR3, ABCB6, NT5C3B, ANXA2P2, ECE1, ATG101, LOC100505912, SLC37A3, OAT, AURKAIP1, CRISP3, GFPT1, DERL2, IGKV4-1, EML5, DPPA5, PFN2, HERPUD1, KIF1C, ZC2HC1A, PPARD, CCDC140, ADGRB2, RRAS2,
KRT10, GOLM1, DYNLL2, PPM1J, TPM1, AIFM2, PRL, MAPK3, CIMAP3, UBR3, CFAP97, KCNQ4, CDIN1, RAB22A, OSBPL11, PON2, CDR2, WFS1, PSMB4, PTPRK, CNIH4, FHL2, ETS1, SEMA3D, KRT24,
STAG2, LOC541472, CRABP1, DDIT4, CRISP2, HS3ST4, CCDC50, RAB11FIP5, ACVR2A, SEPTIN10, SLC31A1, C1orf56, WDR87, SYNE2, DMPK, DKFZP434J0226, SMYD2, LYSMD1, MT1X, S100A10, PGRMC1, TJP1, MYO6, PGM3, SYAP1,
CHD7, LGMN, PCGF2, FOXS1, EXT1, NKAIN3, PDZD11, PLEKHA1, B9D1, DCTN2, MTX3, ARHGEF10L, PCDHGA1, COQ3, MLF2, GRM7, TLE1, SLC35F4, IL13RA2, TRAF4, ANXA2, FLNB, NMT2, SARS1, ALDH3A2,
SH3D19, PTPDC1, FAM24B, ERC1, EPN2, PPP2CB, AGAP1, ZNF239, HRAS, SNAP47, SEC61G, MTX2, NAT8, CDCA3, COL2A1, CYS1, GOLT1B, CNTNAP5, MAP2K1, NCS1, PGF, PDPK1, MCL1, LRRC4B, SIX4,
CHLSN, TUBB4A, MYOZ1, APBB2, ACSL3, TRIM32, PTMS, FADS3, GNG12, SLC18B1, HYKK, COPS7A, FBXO16, ADRM1, PLPP1, CDKN1A, INTS4P1, MRPL53, SAMD15, CARHSP1, THBS2, RMND5B, LRRN4, PYROXD1, PSMB7,
H4C2, ZNF300P1, GCFC2, MRPL41, TMEM63B, YRDC, SCGB1D2, GDI1, HMGCLL1
